GO term: positive regulation of mammary gland epithelial cell proliferation
Species: Homo sapiens
Database: Gene Ontology annotations
Description: Any process that activates or increases the rate or extent of mammary gland epithelial cell proliferation.
Identifier: GO:0033601
Synonyms: up regulation of mammary gland epithelial cell proliferation; up-regulation of mammary gland epithelial cell proliferation; upregulation of mammary gland epithelial cell proliferation
Parent terms: is a regulation of mammary gland epithelial cell proliferation; is a positive regulation of epithelial cell proliferation; is a positive regulation of developmental process; is a positive regulation of multicellular organismal process
Regulates: positively regulates mammary gland epithelial cell proliferation
Aspect: biological process
Evidence codes: IDA direct assay; IEA electronic annotation; IMP mutant phenotype

Genes annotated directly (3):
- RREB1 (ras responsive element binding protein 1): involved in, IMP PMID:18394891
- RTN4 (reticulon 4): involved in, IMP PMID:27353365
- ZNF703 (zinc finger protein 703): involved in, IDA PMID:21337521; IEA
